Kyasanur Forest disease virus: curated Gene Ontology annotations
Source: UniProt-GOA
Evidence codes: ISS sequence or structural similarity

ATP hydrolysis activity (molecular function, GO:0016887)
- D7RF80 (Genome polyprotein): enables, ISS

ribonucleoside triphosphate phosphatase activity (molecular function, GO:0017111)
- D7RF80: enables, ISS

extracellular region (cellular component, GO:0005576)
- D7RF80: located in, ISS

host cell cytoplasm (cellular component, GO:0030430)
- D7RF80: located in, ISS

host cell endoplasmic reticulum membrane (cellular component, GO:0044167)
- D7RF80: located in, ISS

host cell nucleus (cellular component, GO:0042025)
- D7RF80: located in, ISS

virion membrane (cellular component, GO:0055036)
- D7RF80: located in, ISS
